Hedgehog signaling complex
Danio rerio, Gene Ontology annotations

A multiprotein complex that binds microtubules in a Hedgehog-dependent manner, and is required for signal transduction by members of the Hedgehog family of proteins. The core components of the complex are the serine/threonine protein kinase Fused, the kinesin motor protein Costal2 (Cos2), and a zinc finger transcription factor (Gli family members in humans, and Cubitus interruptus (Ci) in Drosophila).

Identifier: GO:0035301
Synonyms: Hedgehog signalling complex; HSC
Parent terms: is a intracellular protein-containing complex
Aspect: cellular component
Evidence codes: IDA direct assay

Genes annotated directly (2):
- gli1 (GLI family zinc finger 1): part of, IDA PMID:15647323
- kif7 (kinesin family member 7): part of, IDA PMID:15647323
